Organism: Xenopus laevis
Source: Gene Ontology annotations
Aspect: cellular component
Evidence codes: IC inferred by curator; IDA direct assay; IEA electronic annotation; IMP mutant phenotype; ISA sequence alignment; ISS sequence or structural similarity; NAS non-traceable author statement; TAS traceable author statement

Genes annotated directly (17):
- 42sp50.L (Elongation factor 1 alpha L homeolog): located in, IDA PMID:9303534
- arf6.2.S (ADP ribosylation factor 6 S homeolog): is active in, ISS | located in, IEA
- ccnb2.S (cyclin B2 S homeolog): located in, TAS; IEA
- cdk1.L (cyclin-dependent kinase 1 L homeolog): located in, TAS; IEA
- cdk1.S (cyclin-dependent kinase 1 S homeolog): located in, TAS; IEA
- dvl1.L (dishevelled segment polarity protein 1 L homeolog): is active in, IC PMID:28427856
- ephx2.L (epoxide hydrolase 2, cytoplasmic L homeolog): is active in, NAS PMID:24681163
- fkbp1a.L (FKBP prolyl isomerase 1A L homeolog): located in, ISA PMID:11341768
- foxo1.L (forkhead box O1 L homeolog): located in, ISS PMID:22510882
- fzd3.L (frizzled class receptor 3 L homeolog): is active in, IC PMID:28427856
- parp1.L (poly(ADP-ribose) polymerase 1 L homeolog): is active in, ISS | located in, IEA
- pex5.S (peroxisomal biogenesis factor 5 S homeolog): is active in, IDA PMID:35931083 | located in, IEA
- prmt5.S (protein arginine methyltransferase 5 S homeolog): located in, IDA PMID:15583029; IEA
- pter.L (phosphotriesterase related L homeolog): is active in, ISS | located in, IEA
- qki.S (QKI, KH domain containing, RNA binding S homeolog): located in, IMP PMID:9303534
- rmnd5a.L (required for meiotic nuclear division 5 homolog A L homeolog): located in, IDA PMID:25793641
- wee2.L (WEE2 oocyte meiosis inhibiting kinase L homeolog): located in, IDA PMID:15583029; IEA

Genes annotated directly: located in, ISS; IEA (42):
aasdhppt.S agtpbp1.L aldh1l1.L arhgap26.L bag6.L bag6.S castor2.L cmbl.L cops5.S ddx1.L ddx21.L ddx21.S dnajc5.S echdc1.L fgf1.L foxo3.L frmd8.L gapdh.S get4.L get4.S hikeshi.L hspa14.L hspa14.S n4bp1.L ncdn.S
ndor1.L nr4a1.L ntaq1.S pi4k2b.L ppip5k2.L prmt7.L psme4.L rgs1.L rilpl1.L rnf146.S sirt5.L sirt5.S smyd2.L smyd2.S snrpd3.L snrpf.S ubl4a.S

Genes annotated directly: located in, IEA (539):
josd1.L, cct8.L, rbp1.S, gspt1.S, ass1.L, zfyve16.S, fes.L, rpl21.L, rap1gds1.L, lyplal1.L, clu.L, rgs1.S, fbxo7.S, castor2.S, trip4.L, klhl22.L, zfyve28a.L, mtmr3.S, sec24b.S, cnot3.S, osbpl3.L, klhdc2.L, rilpl1.S, aldh1l2.L, tbc1d8b.L,
glrx3.S, apaf1.L, jak2.L, tsc2.L, stard10.S, castor1.L, nhlrc2.L, cnot3.L, gmps.L, agbl2.L, snx27.L, srp9.S, rabgap1.S, prmt8.S, topaz1.L, cct2.S, nadsyn1.L, nr3c1.S, kif3a.L, pi4k2b.S, ndrg4.L, sec24b.L, srp9.L, impdh2.L, srp68.S,
osbpl6.S, eif2b1.L, sec24c.S, vps41.S, akr1a1.S, mtor.L, agbl1.S, fkbp8.L, ubqln1.L, myo6.S, ran.L, lrrk2.L, mars1.L, ccnb1.L, pank1.S, prepl.L, tnk2.S, sec24d.L, relb.S, mtmr4.L, chm.L, dgkq.S, cplx1.S, ube3a.S, plcb3.L,
sec24a.S, gchfr.S, lipe.S, nck1.L, fkbp4.S, pald1.S, ttc7b.L, scoc.L, prmt1.L, tyk2.L, pin1.S, ralbp1.S, psma3.L, aacs.S, capza2.S, flad1.L, ppm1a.S, kat7.L, stil.L, socs6.L, trim8.S, ric1.L, rap1gds1.S, acot12.L, ide.L,
rnf34.L, apbb1ip.S, hus1.L, mtmr9.S, unc45b.L, josd2.L, rps20.S, srp14.S, arhgap10.L, chmp4b.S, sh3bgrl.L, chm.S, nadk.L, tp53inp2.S, dbnl.S, cct6a.S, relb.L, cnot4.S, chmp2b.S, cct2.L, cul1.S, chmp4b.L, unc45b.S, josd1.S, sh3bgrl.S,
fes.S, mtmr9.L, pik3cb.S, uso1.S, hycc2.S, ykt6.S, gmps.S, snd1.L, eif2b5.S, pik3cb.L, aldh9a1.S, qars1.L, aacs.L, pde6d.S, hkdc1.L, mdh1.S, sufu.S, tprkb.L, psma7.L, polr3b.S, srp68.L, ndrg4.S, gbe1.L, pin1.L, eif2b3.L,
etf1.S, arfip2.L, rbm38.S, calr.L, htra1.S, sec24c.L, ykt6.L, ctps1.S, runx2.L, zfyve28a.S, blvra.L, gpcpd1.S, bcl2l1.S, dgka.L, npepps.S, nck1.S, tnk2.L, ppip5k1.S, mvd.L, tbcb.S, glul.L, rgs6.S, jak1.S, prxl2b.L, uap1.S,
rasgrp2.S, plekhg1.L, ap5m1.L, pgpep1.S, rap1b.L, bax.L, aimp2.L, dhx36.S, klhl13.S, syk.S, dnaja3.L, pank1.L, zfyve16.L, traf2.L, klhl14.S, rasgrp2.L, snx27.S, sec24a.L, dbnl.L, prkag2.S, ddi2.L, rassf10.S, nmrk2.S, hycc2.L, yes1.L,
rpl6.S, rbp1.L, stard10.L, thul16.L, ttc7b.S, rragd.S, pcmt1.L, aldh7a1.L, kif4a.S, ric1.S, usp8.L, arhgap10.S, wdr44.L, rab24.S, ubqln4.L, ltn1.L, fkbp4.L, gpcpd1.L, pdc.L, plce1.L, ppfibp2.L, gapdh.L, chmp2b.L, clock.S, sh3bgrl3.L,
sec16a.S, thul16.S, uso1.L, myo6.L, eif2s1.L, tnrc6b.L, sufu.L, cct6a.L, cul1.L, pla2g4f.L, npepps.L, wwp1.L, lck.S, eif2b2.L, aldh1l2.S, ints9.S, eif2s1.S, ahsa1.S, atg4b.S, rassf10.L, ube3a.L, arhgap45.L, rragd.L, cnbd2.L, kars1.S,
jak1.L, tnrc6a.S, osbpl3.S, dnaja3.S, ppfibp1.S, tgm2.S, rap2b.L, cidea.S, snrpe.L, engase.L, midn.S, chac1.L, rpl6.L, tnrc6b.S, ralbp1.L, impdh2.S, ush1c.S, atg13.S, smurf2.S, g6pd.L, atic.L, pde11a.S, tbcb.L, dennd4c.L, snrpd2.L,
senp6.S, arfip1.S, traf5.L, tbc1d2b.L, nr3c1.L, nqo1.L, mtmr4.S, setd4.L, tp53inp1.L, lipe.L, rffl.L, rps20.L, bid.S, eif2b1.S, ppm1b.L, prkag3.S, dennd4c.S, dnajc2.S, plekhg1.S, vcp.S, rap2b.S, cptp.L, tab1.L, capza2.L, osbpl6.L,
aimp2.S, snx18.S, nxn.L, rasgrp1.L, kctd7.S, zfat.L, acly.S, nck2.L, ctps1.L, prmt3.S, aco1.L, epm2a.L, agbl5.S, scly.L, ppm1f.S, prkag1.L, rps21.S, hkdc1.S, dhx36.L, rtraf.L, rnf34.S, atic.S, ppp2r5c.S, fbxo7.L, rb1cc1.L,
iars1.L, fpgs.S, hpca.L, usp8.S, ppp2r5c.L, dock4.S, dctpp1.L, arhgap29.L, ctps2.L, calr.S, nos2.S, ythdf2.S, chmp5.L, prmt1.S, homer1.L, dusp23.L, psma3.S, ambra1.S, pak1.S, smg6.L, stxbp1.L, dgkz.S, jmjd7.S, arfip1.L, syk.L,
traf2.S, dnm1l.S, mtmr3.L, pde10a.L, tbc1d2b.S, tbc1d7.L, nos2.L, fn3k.L, pacsin1.S, cplx2.S, ide.S, nck2.S, ccnb1.2.L, ubqln4.S, tgm2.L, tpk1.L, dnm1l.L, nmt1.L, nr4a1.S, mkks.L, urm1.S, tepsin.S, dao.L, gchfr.L, rnf146.L,
bax.S, rab24.L, shq1.L, haao.L, snrpe.S, sack1g.L, selenbp1.L, stard15.S, socs6.S, prmt5.L, inppl1a.L, chmp4c.L, ak8.L, snd1.S, fam72a.L, tp53inp1.S, prex1.L, eif2b4.L, gucy1a2.S, pmm2.L, fbxo45.L, stxbp1.S, chmp1b.S, homer1.S, srp14.L,
mien1.S, chmp3.S, chmp4c.S, clock.L, hmbs.2.S, gspt1.L, pde6d.L, atg4b.L, cplx2.L, sh3bgrl3.S, ubap1.L, stard15.L, tprkb.S, ppm1b.S, guk1.L, ascc3.L, tbcc.L, wwp1.S, dnajc2.L, apbb1ip.L, psma1.L, arhgef26.S, uap1.L, acly.L, cnot9.L,
clns1a.L, nmrk1.L, ahsa1.L, psma1.S, agbl5.L, fn3krp.S, afmid.L, trim8.L, rars1.S, hdac3.S, prkag3.L, snx33.L, ambp.L, nlrc4.L, cog4.L, rasgrp1.S, zfyve9.L, sec23a.L, carnmt1.S, sec23a.S, rps21.L, rpl18.L, ppm1f.L, prkag2.L, gne.S,
iars1.S, zfyve9.S, raph1.S, cnot10.S, glrx3.L, chuk.S, mars1.S, bltp3b.L, hps5.L, acot13.S, rpia.L, pdcd6ip.L, klhl13.L, camk2n2.S, hycc1.S, kars1.L, sec23b.L, sec16a.L, agbl1.L, nxn.S, dock4.L, lck.L, fgfr1.L, rragc.S, snx18.L,
atg13.L, agtpbp1.S, midn.L, mthfd1.L, hpca.S, tab1.S, gne.L, rad21.L, gphn.S, rilpl2.L, capza1.L, nmrk2.L, map2k4.L, sh3bp1.L, snx33.S, ankrd2.S, tab2.L, rb1cc1.S, smurf2.L, gbe1.S, psma7.S, rffl.S, sqstm1.L, tp53inp2.L, rbm38.L,
acmsd.L, snrpd3.S, tab2.S, ubxn2b.L, kif3a.S, rgs6.L, hmbs.L, sptbn1.L, cplx1.L, selenbp1.S, rilp.S, flcn.S, cnot10.L, arhgap29.S, plekhg3.L, arhgap26.S, plekhg2.S, klhl14.L, gphn.L, hycc1.L, arhgef26.L, pmvk.L, sec24d.S, ankrd2.L, ythdf2.L,
rpl36.L, ubqln1.S, tnrc6a.L, topaz1.S, ngb.L, aldh7a1.S, cipc.S, htra1.L, pde10a.S, ubr1.L, klhl22.S, farp1.S, ppip5k1.L, il1b.S

Genes annotated directly: located in, TAS (20):
- ccnb1.2.S (cyclin B1 gene 2 S homeolog)
- kpnb1.S (karyopherin (importin) beta 1 S homeolog)
- ncapd2.S (non-SMC condensin I complex subunit D2 S homeolog)
- ncapg.L (non-SMC condensin I complex subunit G L homeolog)
- ncaph.S (non-SMC condensin I complex subunit H S homeolog)
- nup107.S (nucleoporin 107kDa S homeolog)
- nup133.L (nucleoporin 133kDa L homeolog)
- nup37.L (nucleoporin 37kDa L homeolog)
- nup43.S (nucleoporin 43kDa S homeolog)
- nup54.S (nucleoporin 54kDa S homeolog)
- nup58.L (nucleoporin 58kDa L homeolog)
- nup62.L (nucleoporin 62kDa L homeolog)
- nup85.L (nucleoporin 85kDa L homeolog)
- nup93.L (nucleoporin 93kDa L homeolog)
- prkca.L (protein kinase C, alpha L homeolog)
- sec13.S (SEC13 homolog, nuclear pore and COPII coat complex component S homeolog)
- seh1l.L (SEH1 like nucleoporin L homeolog)
- smad2.S (SMAD family member 2 S homeolog)
- smc2.L (structural maintenance of chromosomes 2 L homeolog)
- smc4.L (structural maintenance of chromosomes 4 L homeolog)

Genes annotated directly: located in, IEA; ISS (4):
nt5c2.L mocs3.L clns1a.S akr1a1.L

Genes annotated directly: located in, ISS (21):
ctu1.L naa50.S phactr1.S ctu2.L rbpms2.S kcnab2.L nubp1.L gemin2.S gtpbp1.S pycr3.L gapvd1.S prkci.L stk11.L armh3.L nubp1.S lhpp.S wipi2.L carm1.S spg21.S wdr77.S dnaaf11.L

Further genes annotated to more specific terms (96):
ccdc47.S, cct3.S, cct4.L, cct4.S, cct5.S, cct7.L, cct7.S, ddx3x.S, dhx33.L, eno1.L, eno1.S, eno3.L, eno4.L, gucy1b1.S, hba-l5.L, hba1.L, hba1.S, hba2.L, hba3.L, hba4.S, hbd.S, hbe1.L, hbg1.L, hbg2.L, hbg2.S,
hbz.L, iscu.L, iscu.S, las1l.L, las1l.S, nfs1.L, nomo3.L, pycard.L, rnf10.S, rpl12.L, rpl12.S, rpl17.L, rpl17.S, rpl18.S, rpl18a.L, rpl18a.S, rpl19.L, rpl19.S, rpl23a.L, rpl23a.S, rpl27a.L, rpl27a.S, rpl3.L, rpl3.S, rpl30.L,
rpl30.S, rpl35.L, rpl35.S, rpl35a.S, rpl37.L, rpl37.S, rpl37a.L, rpl5.L, rpl5.S, rpl7.L, rpl7.S, rpl7a.L, rpl7a.S, rpl8.L, rpl8.S, rplp1.L, rplp2.L, rplp2.S, rplp2l.S, rps10.L, rps10.S, rps14.L, rps16.L, rps16.S, rps17.L,
rps19.L, rps19.S, rps2.L, rps2.S, rps23.S, rps24.L, rps25.L, rps26.L, rps26.S, rps28.L, rps3.L, rps3.S, rps3a.L, rps3a.S, rps5.L, rps5.S, rps8.S, rpsa.L, rpsa.S, rrm1.L, XB5745823.L

GO term: cytosol
The part of the cytoplasm that does not contain organelles but which does contain other particulate matter, such as protein complexes.
Identifier: GO:0005829
Parent terms: is a cellular anatomical structure; part of cytoplasm
Child terms with annotated genes: phosphopyruvate hydratase complex (4); chaperonin-containing T-complex (8); hemoglobin complex (13); ribonucleoside-diphosphate reductase complex (1); guanylate cyclase complex, soluble (1); cytosolic ribosome (65); TSC1-TSC2 complex (1); apoptosome (1); canonical inflammasome complex (3); ER membrane insertion complex (7); Las1 complex (2); sulfurtransferase complex (3)
